# ZNF611 human tf ARCHS4 coexpression

Organism: Homo sapiens
Source: Enrichr library ARCHS4 TFs Coexp
Set type: genes whose expression correlates most with the named gene across public RNA-seq samples
Resource: http://amp.pharm.mssm.edu/archs4

Genes (299):
ABCA9, ABCB9, AC008072.1, AC016712.1, AC073065.3, AC073333.1, AC110926.4, AC156455.2, ACKR2, ACOT11, ADAM32, ADAMTSL3, ADGRD2, AKR1B15, AL023806.1, AL365202.1, ALG11, AMN1, ANKLE1, ANKRD20A19P, ANKRD30B, AP006285.1, AP006285.2, AP1S3, AP4S1,
ARHGAP28, ARSG, ASB3, ASPA, ASTN2, BCAS4, BLOC1S6, C12orf60, C12orf76, C17orf75, C2orf81, C2orf92, C4orf36, CA5A, CA5B, CABP4, CATIP, CATSPER2, CATSPERB, CATSPERG, CCDC122, CCDC125, CCDC144A, CCDC169, CCDC30,
CDKL5, CEP43, CFAP69, CFAP92, CFAP97D1, CH17-472G23.2, CHST12, CLN5, CNKSR3, CRYBB2P1, CSTPP1, CTC-281F24.3, CTD-2521M24.4, CTD-2554C21.2, CYB5R5, CYP46A1, CYSLTR1, DELEC1, DISP2, DMAC2L, DMC1, DRC8, DYNAP, EFCAB12, EFCAB3,
EFCAB5, EFCAB6, EML6, EPPIN, F2RL3, FAAP24, FAM221A, FAM228B, FAM241A, FBXL20, FBXO15, FBXO48, FFAR4, FGF13, FLJ42102, FOXL2NB, FRK, FSIP2, FTO, GADL1, GALR1, GHSR, GLIPR1L2, GNRHR2, GRM6,
GSG1, GSTO2, GTF2IP7, GTF2IRD2, GUSBP2, GUSBP3, GYG2P1, HAP1, HCAR1, HELB, HLA-L, HNRNPA1P54, HTN1, HYKK, HYPK, IGFL4, INO80C, INSL6, INTS6, INTU, IZUMO2, KCNA7, KCNG4, KCNV1, KCTD19,
KIAA1328, KIF6, KIR3DX1, KLRD1, LDHAL6CP, LETM2, LHFPL5, LINC02210, LINC02898, LRRC57, LRRC74B, MARVELD2, MAS1, MBD5, MCF2L2, MIPOL1, MOGAT3, MORC4, MORN3, MPV17L, MRPS17P1, MTRFR, MYCBPAP, MYLK3, MYO15A,
N4BP2L2, NPAP1, NPFFR1, NUGGC, NYAP2, ODF2L, OLA1P3, OPRM1, OR11A1, OR7D2, OTUD6A, P2RX5-TAX1BP3, PAAF1, PARP15, PATE4, PCDHA4, PCDHB1, PCDHGA8, PDCD6IPP2, PDE11A, PDE4C, PDZD7, PGBD4, POLR2J2, POTEC,
POU5F2, PPIAL4G, PPP5D1P, PRSS27, PTGR2, PUS7L, RAD51D, RASEF, RILPL1, RNFT2, RP1-274L7.4, RP1-76C18.1, RP11-10O17.1, RP11-111M22.2, RP11-124L9.2, RP11-153M7.3, RP11-15G8.1, RP11-169L17.3, RP11-286N22.8, RP11-307A17.2, RP11-386I23.1, RP11-455G16.1, RP11-484L7.2, RP11-515E23.1, RP11-526A4.1,
RP11-536C10.3, RP11-617J18.1, RP11-624J6.2, RP11-749H20.3, RP11-74M13.4, RP5-1000K24.2, RPAP2, RPS6KA5, RRN3P1, SANBR, SAR1B, SCLY, SEPTIN14, SFXN2, SGK3, SHISA9, SHISAL2A, SLC14A2, SLC22A25, SLC25A45, SLC26A8, SLC35E3, SLC60A2, SLC9A4, SLFN12L,
SPATA6L, SRD5A1, SSTR2, STK33, TBC1D32, TCAF2, TEX35, TFAP4, TIGD1, TLCD2, TMC2, TMEM105, TMEM116, TMEM182, TMEM192, TMEM212, TMEM213, TMEM236, TMEM78, TMPRSS11BNL, TOGARAM2, TPH2, TPM3P9, TRAPPC3L, TRIM73,
TRPV3, TSLIG3C, TSPAN10, TTC7B, WDPCP, WFDC1, WTIP, XKR9, XPNPEP3, XRCC2, YWHAQP5, ZBTB25, ZBTB8A, ZBTB8B, ZC3H11D, ZDHHC15, ZKSCAN3, ZNF26, ZNF264, ZNF333, ZNF347, ZNF37BP, ZNF382, ZNF429, ZNF430,
ZNF431, ZNF471, ZNF506, ZNF519, ZNF527, ZNF562, ZNF568, ZNF665, ZNF670-ZNF695, ZNF70, ZNF713, ZNF716, ZNF773, ZNF774, ZNF790, ZNF793, ZNF8, ZNF814, ZNF829, ZNF835, ZNF844, ZNF891, ZNF969P, ZNF99
